Pou5f1 (POU domain, class 5, transcription factor 1) (part 6 of 9)
Mus musculus, UniBind robust binding sites

Method: ChIP-seq peaks with a well-placed motif match, within 1000 bases of a transcription start site; from most of the collection's experiments

Genes with a site, most supported first, continued:
Mirlet7i, ENSMUSG00000093161, Eef1akmt3, Gm47200, Shmt2, ENSMUSG00000087163, Snord59a, Apon, Coq10a, Rpl41, Cdk2, Gdf11, Or6c216, Gm12592, ENSMUSG00000088519, ENSMUSG00000084211, Gm11951, Osm, Lif, Emid1, Pgam2, Aebp1, Ykt6, ENSMUSG00000079988, Gm11992,
Sun3, Gm25058, Gm37869, 8430419K02Rik, Cep68, Lgalsl, Gm12037, ENSMUSG00000092626, ENSMUSG00000082294, Ccdc85a, Gm12082, Cfap36, Cimip6, Lncucc1, Pank3, ENSMUSG00000087245, Gm16033, Gm12175, Tbc1d9b, Sqstm1, Adamts2, Gm12200, ENSMUSG00000093006, Aff4, Rad50,
Slc22a4, Slc36a1, Faxdc2, ENSMUSG00000087347, Arf1, Wnt3a, 4930412M03Rik, Tom1l2, Drc3, Drg2, Shmt1, Sack1g, Trpv2, Tvp23b, Elac2, Rnf227, Tmem88, Plscr3, Nup88, Med31, 4930563E22Rik, Ankfy1, Gm28180, Tmigd1, Slc6a4,
Supt6, Sdf2, Pigs, Poldip2, Vma12, Nlk, 5730455P16Rik, Cdk5r1, Gm17268, Ccl8, ENSMUSG00000081828, Taf15, Heatr6, Bcas3, Tbx2, 2610027K06Rik, ENSMUSG00000069785, Gm15892, ENSMUSG00000018378, 4930556N13Rik, Trim25, Luc7l3, Lrrc59, Col1a1, Ngfr,
Gm11534, B4galnt2, Pnpo, Arl5c, Mien1, Zpbp2, Cdc6, Gjd3, Krt42, Fkbp10, Becn1, Psme3, Aoc3, Sost, ENSMUSG00000081677, Dnaaf19, Gfap, Crhr1, Gm11624, Tanc2, ENSMUSG00000093133, Btbd17, Kctd2, Atp5pd, Armc7,
Sphkos, Ube2o, Timp2, Gaa, ENSMUSG00000088670, Reno1, Slc25a10, ENSMUSG00000086929, Mcrip1, Myadml2, Myadml2os, Aspscr1, Dcxr, Adcy3, Pfn4, Fam228b, Ubxn2a, Klhl29, ENSMUSG00000113009, ENSMUSG00000071414, Gm4804, Gm22303, ENSMUSG00000113246, Gm48525, Iah1,
Ywhaq, Gm47385, Klf11, Cbll1, Gm29541, ENSMUSG00000079143, Gm9368, ENSMUSG00000113064, Lsmem1, Gm48182, Gm7422, Gm47552, Snx6, Rpl18a-ps1, Sfta3, Nkx2-9, Lrfn5, Gm24499, Arf6, Atl1, Sav1, ENSMUSG00000113278, Pcnx4, Dhrs7, Sgpp1,
Syne2, Gpx2, ENSMUSG00000112150, ENSMUSG00000112392, Vti1b, Mir3067, Med6, Riox1, Gm26571, Pnma1, Ptgr2, Abcd4, Isca2, Jdp2, Gm47863, Flvcr2, ENSMUSG00000086689, Gm48015, Gm47370, Kcnk13, Prima1, Ifi27, ENSMUSG00000088789, Atg2b, Gskip,
Gm34220, Yy1, 3110009F21Rik, Gm266, Mark3, Aspg, Nudt14, Pacs2, Ncapg2, D430020J02Rik, Cdca7l, Calm4, Akr1c18, Gm47514, Gm47548, Gm10029, Gm48253, Heatr1, Gm30239, Lyst, Trgj2, Gm18363, Zkscan8, ENSMUSG00000085331, ENSMUSG00000078917,
Pom121l2, Gm11314, Aldh5a1, ENSMUSG00000086448, ENSMUSG00000113216, ENSMUSG00000087276, Prpf4b, ENSMUSG00000113170, Gm48707, Gm48706, Gm46411, Gm48344, Adtrp, Gm47118, Cd83, Gm23117, A330076C08Rik, ENSMUSG00000089211, Cap2, ENSMUSG00000114752, Nhlrc1, Zfp169, ENSMUSG00000053181, Card19, Aspn,
Iars1, Gm47554, Sfxn1, Arl10, Uimc1, Rgs14, Fam193b, B230219D22Rik, Gm47071, Fbxl21, Tgfbi, Gm48176, Idnk, Gm48295, ENSMUSG00000097399, Hnrnpk, Gm47359, ENSMUSG00000080668, ENSMUSG00000113081, Zfp1008, Fbp1, Gm49230, ENSMUSG00000113559, Zfp65, ENSMUSG00000113573,
Gm47836, Mir692-3, Gm47428, Gm47470, Glrx, 9330111N05Rik, Tmem161b, A230107N01Rik, Zcchc9, Dhfr, Cmya5, Jmy, Dmgdh, Bhmt2, Lhfpl2, ENSMUSG00000084423, Hmgcr, Gm48090, ENSMUSG00000114348, ENSMUSG00000084733, ENSMUSG00000114326, Ercc8, Ndufaf2, Elovl7, Gm15287,
Ncf2-rs, Ccno, Mocs2, Hcn1, Mrps30, Gm47563, ENSMUSG00000086709, Paip1, Zbtb35, Anxa2r2, ENSMUSG00000114532, Thoc7, Gm47797, Kcnk16, Mrps16, 1810062O18Rik, Plau, ENSMUSG00000075245, Gnl3, Eaf1, Mettl6, ENSMUSG00000097794, Slc18a3, Drgx, 3425401B19Rik,
4930503F20Rik, Gm49012, Gm17940, Gm17155, ENSMUSG00000089901, ENSMUSG00000115521, Gm49194, Ero1a, Gm15601, Cdkn3, Gch1, 4930447J18Rik, Gm49204, Rpl19-ps3, Rnase4, Ang, Vmn2r88, Trav13-2, Trav4-4-dv10, Dad1, 4931414P19Rik, Ppp1r3e, Gm24118, Zdhhc20, Phf11d,
Mir719, Nup58, Arl11, 1700109G14Rik, ENSMUSG00000098914, Neil2, Kif13b, Adra1a, ENSMUSG00000098365, Pebp4, Ppp3cc, Nudt18, Itm2b, Zc3h13, Tpt1, Gm49002, Gm49003, ENSMUSG00000115637, Wbp4, ENSMUSG00000093684, Rps3a2, Pcdh20, Pibf1, Dis3, ENSMUSG00000053821,
Gm48971, Gm23437, ENSMUSG00000093362, Slitrk5, Uggt2, Gm16835, Hs6st3, ENSMUSG00000085133, Prkaa1, Gm38282, 4930556M19Rik, Gm24844, ENSMUSG00000115441, Mir1898, Gm6479, Gm41276, Gm25976, Gm49191, Ank, Sema5a, Snhg18, Tspyl5, Kcns2, ENSMUSG00000115345, Spag1,
Gm10384, Gm16137, Rrm2b, ENSMUSG00000115249, Gm49255, Gm18531, ENSMUSG00000115407, Gm24903, Dscc1, Mtbp, Mrpl13, Gm23475, Tsg101-ps, Asap1, Adcy8, Ptk2, Gm49066, Ptp4a3, Jrk, Pycr3, ENSMUSG00000116120, Iqank1, Oplah, Hsf1, Bop1,
Ppp1r16a, C030006K11Rik, Zfp251, Gm49411, Ift27, Gm49694, ENSMUSG00000097085, H1f0, Mir1943, ENSMUSG00000093223, Dmc1, Rps19bp1, ENSMUSG00000058357, Sgsm3, Rbx1, Gm17597, Polr3h, Cenpm, Septin3, Ttll1, Arhgap8, Gm20556, Celsr1, Zbed4, Mlc1,
Abcd2, Slc2a13, 9430014N10Rik, Scaf11, Amigo2, Prph, Gm25999, Gm49458, Nckap5l, Gm49484, Gm25897, Dip2b, I730030J21Rik, ENSMUSG00000116132, Espl1, Gm49479, Sp7, Zfp385a, Pde1b, Zfp597, Coro7, ENSMUSG00000008658, Rpl39l, Tvp23a, Ciita,
Gspt1, Mir1945, Snx29, Gm38619, Mir6365, Ntan1, ENSMUSG00000099314, ENSMUSG00000089207, Lztr1, Thap7, Gm49785, AA914427, Dgcr6, Zdhhc8, 2510002D24Rik, Gm28539, ENSMUSG00000097945, Parl, ENSMUSG00000116847, Mir8095, Snord2, Gm49518, Gm4521, Uts2b, Gp5,
Fam43a, Xxylt1, AV205837, ENSMUSG00000096112, Fyttd1, Pdia5, 1600019K03Rik, Maats1os, Tigit, Tagln3, Gm6914, Pcnp, Abi3bp, Gm25986, 4930453N24Rik, Gm49631, Gm49648, Robo2, Gm11146, Mir125b-2, ENSMUSG00000102854, Btg3, 4930478L05Rik, ENSMUSG00000116803, Adamts5,
Bach1, Grik1, Gm46546, Krtap26-1, Cfap298, ENSMUSG00000116607, ENSMUSG00000093256, ENSMUSG00000065811, Son, Mrps6, Slc5a3, Gm49711, Smim11, Gm49619, Gm49620, ENSMUSG00000089814, Vps26c, Gm49907, 4930548J01Rik, Snx9, Dynlt1b, ENSMUSG00000023809, Gm34684, Map3k4, Dact2,
Gm34510, Wdr27, Zfp52, Zfp995, Zfp943, Zfp942, Gm49955, Gm49956, Gm49092, Srrm2, Mir5125, Pkd1, Snora78, ENSMUSG00000090101, Hs3st6, Clcn7, Prss34, Pgap6, Phf1, Mir3083, Rps10, Gm50238, ENSMUSG00000066170, Slc26a8, Rab44,
Cpne5, Dnah8, 1700097N02Rik, Gm50248, ENSMUSG00000093323, Gm50455, U2af1, Gm17948, Or10h28, Cd320, Tap2, Gm20496, Pbx2, Dxo, Whr1, Ehmt2, Slc44a4, Vars1, ENSMUSG00000092368, ENSMUSG00000092239, Esp8, Enpp5, ENSMUSG00000073394, Gm35097, Cdc5l,
B230354K17Rik, Tjap1, Cul9, Mrpl2, Klc4, Cimip3, Znrf4, Catsperd, Dennd1c, Mir6978, Gm49862, Gm17133, Tmem232, Vapa, Gm49871, Twsg1, Gm4705, Themis3, Gm36201, Epb41l3, ENSMUSG00000073374, Emilin2, Gm50047, Gm31645, ENSMUSG00000087959,
Eif2ak2, Gm17315, Gm6552, Thumpd2, Plekhh2, Six3os1, ENSMUSG00000099332, Gm28528, Pigf, Cript, Calm2, ENSMUSG00000117414, Foxn2, Gm49995, Gm7523, LOC118568368, Mib1, Gata6, Ankrd29, Gm29992, Gm50097, E430002N23Rik, Aqp4, Rnf138, Ccdc178,
Zfp397, Lims2, ENSMUSG00000117650, Map3k2, ENSMUSG00000097413, Wdr36, Epb41l4aos, Gm23639, Fam53c, Slc35a4, Apbb3, Hars1, Hars2, Zmat2, Gm10544, Pcdhb3, Pcdhb14, Pcdhb16, Pcdhb22, Pcdhga2, Pcdhga3, BC037039, Mcc, Gm49973, ENSMUSG00000093158,
Gm49975, ENSMUSG00000086600, Snx2, Gm37337, Marchf3, Ccdc192, 1700066O22Rik, Adamts19, Pdgfrb, Grpel2, 1500015A07Rik, Spink10, Prdx1-ps, ENSMUSG00000095778, ENSMUSG00000117811, Poli, ENSMUSG00000117984, Ier3ip1, ENSMUSG00000117732, Hdhd2, Kcng2, Atp9b, Gm50292, Mbp, Gm50413,
Cbln2, Gm2141, Aldh3b1, Aldh3b2, Tbc1d10c, Ppp1ca, Gm50251, Gm50230, Syt12, Gm37206, Peli3, Slc29a2, ENSMUSG00000117959, Efemp2, Ovol1, ENSMUSG00000117861, Map3k11, Pcnx3, Ehbp1l1, Tigd3, Pola2, Capn1, Gm50198, Gm14968, ENSMUSG00000084825,
Cox8a, Naa40, Incenp, ENSMUSG00000118100, Fads1, A430093F15Rik, Ms4a4c, Or4d10, Or9q2, Rorb, Cemip2, Entrep1, Pip5k1b, Glis3, Ak3, Ermp1, Kif11, Fra10ac1, Gm28991, Mms19, ENSMUSG00000117958, Lzts2, Btrc, ENSMUSG00000114673, Nfkb2,
Borcs7, ENSMUSG00000118127, Mir6407, Smndc1, ENSMUSG00000117768, Gm16298, Shoc2, Mir6715, Gm18161, Gm28351, Gm38085, ENSMUSG00000086018, ENSMUSG00000085818, ENSMUSG00000088574, Gm13217, ENSMUSG00000095951, ENSMUSG00000080684, ENSMUSG00000094943, ENSMUSG00000095051, Gm37126, ENSMUSG00000075525, ENSMUSG00000087086, ENSMUSG00000089472, Myo3a, Gad2,
Apbb1ip, ENSMUSG00000085330, Dph7, Rnf224, Man1b1, Ajm1, Slc2a6, Pierce1, Gfi1b, Ak8, Spaca9, Barhl1, Kyat1, Lrrc8a, ENSMUSG00000085224, Dnm1, Ciz1, Slc2a8, Mapkap1, Morn5, Ndufa8, ENSMUSG00000081496, Dennd1a, Gm16523, Lrp1b,
Arl5a, Fmnl2, Upp2, Gm13576, Cobll1, ENSMUSG00000086881, Gm37159, Klhl41, Ppig, Gm13746, Rapgef4, Sp3, Sp9, Gpr155, ENSMUSG00000087176, Hoxd13, Hoxd9, Gm28793, ENSMUSG00000104570, ENSMUSG00000086813, Gm13661, Nckap1, Gm13678, Clp1, Or8y1-ps1,
Or8k35, Or4a67, Or4c107, Or4a47, Psmc3, Gm13778, Mdk, Alkbh3, ENSMUSG00000082328, ENSMUSG00000083425, Gm13913, Muc15, ENSMUSG00000108891, ENSMUSG00000085222, Spred1, Gm36979, Ppp1r14d, Dll4, Tyro3, Mapda, Lcmt2, Map1a, Ckmt1, Serf2, Gm14018,
Slc30a4, Slc27a2, Mtln, Slc20a1, Pdyn, Mir6339, Adra1d, Fermt1, Tmx4, Gm14056, ENSMUSG00000085640, Gm14070, Ovol2, ENSMUSG00000084837, Kat14, Pet117, Dzank1, Xrn2, Sstr4, Abhd12, Zcchc3, ENSMUSG00000089499, Plagl2, ENSMUSG00000079000, Cbfa2t2,
Pxmp4, Gm14215, 2310005A03Rik, Dynlrb1, Gm17581, Mmp24os1, 6430550D23Rik, Scand1, ENSMUSG00000074629, Mtcl2, Platr27, Tgm2, Plcg1, Ptprt, 9430021M05Rik, Wfdc2, Dnttip1, Wfdc3, Snx21, Spata25, Zfp335, Zfp335os, ENSMUSG00000092796, Gm11467, Snai1,
Gm14266, Rab22a, Ppp4r1l-ps, Atp5f1e, Prelid3b, Zfp972, Mtg2, Birc7, Zgpat, Arfrp1, 2700069I18Rik, Gm8826, Pmp2, Mir124a-2, BC002189, Mir7007, Gm29137, Gm43674, Gm37136, Gm37834, Usp13, ENSMUSG00000044434, Gm43668, ENSMUSG00000106096, Mccc1,
Mccc1os, ENSMUSG00000083388, ENSMUSG00000106485, ENSMUSG00000086181, Gm9845, Hspa4l, ENSMUSG00000106000, Pcdh18, Gm38200, Gm37342, Gm37170, Gm2447, Lhfpl6, Gm42901, C130075A20Rik, Smad9, Tm4sf1, Commd2, Gm17951, ENSMUSG00000088570, Gm43730, Serp1, Eif2a, Erich6, Med12l,
P2ry12, Gm38208, Gm16527, B430305J03Rik, Gpr149, ENSMUSG00000090120, Lxn, Ppid, ENSMUSG00000056023, Fhdc1, ENSMUSG00000085625, Arhgef11, ENSMUSG00000093230, Pear1, Gm19439, Rab25, Khdc4, Rit1, Rusc1, ENSMUSG00000105204, Hcn3, Entrep3, ENSMUSG00000074467, Gm15417, Ube2q1,
4632404H12Rik, Gatad2b, Sprr3, Smcp, Lce1f, Gm15264, Cgn, Ecm1, Prpf3, Gm26594, ENSMUSG00000095260, Polr3gl, Itga10, Gm22581, Gm42783, Fmo5, Man1a2, Ttf2, Gm43135, Slc22a15, Sycp1, Gm42701, Magi3, Wdr77, Gm42890,
Atp5pb, Rbm15, ENSMUSG00000106359, Amigo1, Psma5, ENSMUSG00000085102, Gm43405, ENSMUSG00000070360, Gm43444, Tlcd4, Gm43607, Gm43823, Gm43157, Fnbp1l, Gm10959, Gm42825, Gm43729, Mcub, Gimd1, Ints12, Gstcd, Manba, Ppp3ca, Stpg2, Gm43445,
Clca3a1, Znhit6, 4930503B20Rik, ENSMUSG00000106023, ENSMUSG00000105698, Gm16232, Gm40182, ENSMUSG00000106024, Gm24494, ENSMUSG00000065463, Lrriq3, Fpgt, Ankrd13c, Tmem68, Tgs1, Rps20, Penk, ENSMUSG00000085996, ENSMUSG00000086052, Tox, ENSMUSG00000086233, Ndufaf6, Mir684-2, ENSMUSG00000089185, Esrp1,
Gm11847, ENSMUSG00000080359, Pip4p2, Gm11837, ENSMUSG00000092795, Epha7, ENSMUSG00000084611, Rragd, 4933421O10Rik, Dcaf12, Tpm2, Gba2, Rgp1, Gm12503, Igfbpl1, Nans, Stx17, ENSMUSG00000080850, Nipsnap3b, Lexis1, Tmem38b, Gm26657, Ctnnal1, Gm12530, Gm26138,
Inip, Slc31a1, Fkbp15, ENSMUSG00000086139, Orm1, Tnfsf15, ENSMUSG00000085034, ENSMUSG00000089338, Gm12914, Gm11266, Gm11268, Gm27046, Gm26968, Gm13283, Gm49891, Gm12602, Gm12608, ENSMUSG00000098669, Tusc1, Mysm1, ENSMUSG00000086251, Gm20651, Cyp2j7-ps1, Foxd3, Gm12682,
Alg6, Gm57839, Gm12798, Gm12709, Gm12730, Ttc22, Gm12899, ENSMUSG00000028612, Gm12741, Faah, Nasp, Mutyh, Toe1, Rpl36-ps8, ENSMUSG00000082063, Urod, Hectd3, Gm26330, Kif2c, St3gal3, Elovl1, Ybx1, Gm37817, ENSMUSG00000083679, Mfsd2a,
ENSMUSG00000086443, Bmp8a, ENSMUSG00000089588, Tekt2, Txlna, ENSMUSG00000084869, Gmeb1, Rab42, Gpn2, ENSMUSG00000093031, ENSMUSG00000059291, Htr1d, Ephb2, 1700037C06Rik, Gm13001, ENSMUSG00000089199, Mul1, Micos10, ENSMUSG00000080708, 4933427I22Rik, Padi3, Gm13032, Padi2, Crocc, ENSMUSG00000048406,
Gm25938, Gm21411, Rex2, ENSMUSG00000078494, Exosc10, ENSMUSG00000084807, ENSMUSG00000064798, ENSMUSG00000106221, 1700045H11Rik, Zbtb48, Hes2, Gm13645, Gm13174, A430005L14Rik, Arhgef16, Rer1, Morn1, Gabrd, Tmem52, Ssu72, Vwa1, Ttll10, Gm13648, Gm43530, Gm43623,
Rundc3b, Gm42675, Gm52805, Gm43389, Nup42, Gm22333, Agap3, ENSMUSG00000104190, 1700022A21Rik, Kmt2c, 1700096K18Rik, Paxip1, Gm4865, Gm43611, ENSMUSG00000089975, Cimip2c, Dpysl5, Tmem214, Eif2b4, Snx17, Gm43660, Gm43809, Mrpl33, Babam2, Slc5a1,
Nkx1-1, Fam53a, ENSMUSG00000097271, Gm43459, Poln, Haus3, Acox3, Stx18, Gm42552, Gm42750, 4930405L22Rik, Gm43427, Lgi2, 8030423F21Rik, ENSMUSG00000105054, Gm40304, Stim2, Gm43395, ENSMUSG00000097668, Lias, Rpl9, Gm42729, Nsun7, Dcun1d4, Gm43167,
ENSMUSG00000088783, Gm43658, Ppat, Paics, Arl9, Mir5098, Epha5, Rufy3, Adamts3, Gm43086, Cxcl1, Rchy1, G3bp2, Uso1, Sdad1, Fam47e, Ccng2, Gm33100, Bmp2k, Gm24279, Ptpn13, Dmp1, Gbp4, Tgfbr3, n-R5s173,
Ube2d2b, Tmem271rt, Atp5me, ENSMUSG00000118523, Dgkq, ENSMUSG00000081865, Galnt9, Cryba4, Tpst2, Gm43353, Mir7229, Tmem119, Selplg, Oasl1, Gm13822, Sppl3, Acads, Pop5, Gm13832, ENSMUSG00000107353, Pxn, ENSMUSG00000086849, Gm43637, ENSMUSG00000088085, Oas1h,
Gm43411, Gm44574, Cfap251, Gm37415, ENSMUSG00000099144, Ccdc92, Zfp664, Gm43483, ENSMUSG00000106913, Trim50, ENSMUSG00000085026, Gm15502, Zscan21, ENSMUSG00000092916, Uncx, Gm43338, Iqce, Sdk1, Zdhhc4, ENSMUSG00000089889, Gm43397, Kdelr2, Gm20635, Rac1, Gm42503,
Ccz1, Tmem130, Mir7039, Zfp655, Cdk8, Brca2, ENSMUSG00000106692, Col1a2, Gm44121, Ppp1r9a, Pon3, Dlx6os1, ENSMUSG00000098326, Rpa3, Umad1, Gm45062, Ica1, Gm29591, Arf5, Impdh1, Hilpda, ENSMUSG00000095989, ENSMUSG00000086542, Copg2, ENSMUSG00000085321,
Mir29b-1, Mir29a, Gm22321, Exoc4, ENSMUSG00000060411, Tmem140, Cnot4, Tmem213, Atp6v0a4, Kdm7a, Gm49041, Braf, Dennd11, Trpv5, Tcaf1, Gm25283, Zfp212, Zfp783, Atp6v0e2, 1700026J14Rik, Gm44226, Gm7932, Malsu1, Pals2, Gm8035,
Gm32479, Gm6559, ENSMUSG00000098969, Hottip, ENSMUSG00000099229, Prr15, ENSMUSG00000106152, Vmn1r11, ENSMUSG00000107627, Tigd2, ENSMUSG00000108098, 2610300M13Rik, Igkv1-117, Rnf103, 4933431G14Rik, Usp39, Gm44435, Wbp1, Atp6v1b1, Tex261, Gm44011, Emx1, Gm28720, Gm44415, Rab7,
Gm43999, 4930512J16Rik, Gm20426, Iqsec1, ENSMUSG00000097693, 1810044D09Rik, ENSMUSG00000097462, Mitf, Mdfic2, 4930595L18Rik, Gm18422, Rybp, ENSMUSG00000108074, Gm43953, Gm43947, Cntn4, Mir7661, Gm16433, Edem1, Thumpd3, Gm43868, Jagn1, Brk1, Gm44331, Tsen2,
ENSMUSG00000092625, Zfand4, Gm44103, ENSMUSG00000108038, ENSMUSG00000107434, Ret, Bms1, Dcp1b, Erc1, Hdhd5, Pex26, Gm10420, Ptpn6, Mlf2, Nop2, Tnfrsf1a, ENSMUSG00000056771, Tead4, ENSMUSG00000030363, Clec2h, Etv6, Lrp6, ENSMUSG00000065187, Grin2b, Gm26653,
Mgp, ENSMUSG00000108147, Gm11077, Kras, Gm15720, Klhl42, Gm44115, Gm15781, Bicd1, ENSMUSG00000107985, Eps8l1, Cox6b2, Il11, Nat14, Zfp787, Gm45841, Gm36371, Zfp583, Or5bw2, Zim2, Zfp954, Gm45402, Zfp551, Zbtb45, Trim28,
Gm45525, Gm38947, Ppp5c, ENSMUSG00000108374, ENSMUSG00000086533, Zfp108, ENSMUSG00000108360, Arhgef1, Grik5, Zfp574, Zfp526, Tmem145, ENSMUSG00000108304, B9d2, Ttc9b, Map3k10, Gm26891, Zfp780b, Psmc4, Selenov, Gm6518, 1700028B04Rik, Pak4, Gm44618, Fbxo17,
Ech1, Ggn, Dpf1, Zfp420, Zfp260, Zfp146, Gm5113, Aplp1, Arhgap33os, Arhgap33, Hspb6, Kmt2b, Mir3569, Zbtb32, ENSMUSG00000086631, Gpatch1, Slc7a9, Pdcd5, Gm6871, Zfp977, EU599041, Vrk3, Rcn3, Mir7055, Dkkl1,
Fgf21, Gm45674, Ush1c, Zdhhc13, Gm44822, Fancf, Ccdc179, ENSMUSG00000088722, Herc2, Gm34121, Gm44936, ENSMUSG00000109221, Mir344c, Mir6416, Snrpa1, Gm45081, Asb7, Gm44668, Arrdc4, Gm29683, Gm44946, A730056A06Rik, Gm44734, 1500012K07Rik, ENSMUSG00000069196,
ENSMUSG00000108387, Ndufs6b, Gm39043, ENSMUSG00000109341, Arnt2, Or14a257, Tmem135, Gm44995, Gm44860, Tmem126b, ENSMUSG00000108532, Aqp11, Gm18943, Arrb1, Xrra1, Dnajb13, ENSMUSG00000109171, Fchsd2, Or52ab7, Trim3, ENSMUSG00000086414, Or5p69, Ipo7, ENSMUSG00000060777, Mical2,
Gm45355, Psma1, Arl6ip1, Acsm3, Mosmo, ENSMUSG00000097343, Aqp8, ENSMUSG00000064429, AI467606, ENSMUSG00000000486, Zfp747, 1700008J07Rik, Orai3, Itgam, ENSMUSG00000108596, Sec23ip, Gm44672, Plpp4, ENSMUSG00000108580, Acadsb, Ikzf5, Gm44892, ENSMUSG00000108858, Gm16764, Nkx1-2,
Uros, Bccip, D7Ertd443e, Gm45299, Deaf1, Rplp2, Chid1, Tollip, Krtap5-26, Syt8, Prr33, Tnfrsf22, Insr, Gm44516, Col4a1, Col4a2, Rab20, ENSMUSG00000096957, Rasa3, Gm7669, Defb6, 2610005L07Rik, Atp7b, Slc25a15, 1810012K16Rik,
Rnf170, Gm45692, ENSMUSG00000109603, ENSMUSG00000097262, ENSMUSG00000110180, ENSMUSG00000109666, Dusp26, 7420700N18Rik, Gm8268, Cldn23, Trmt9b, Frg1, Gm45458, Ankrd37, ENSMUSG00000110264, Cldn24, Neil3, Klhl2, Gm26123, Gm15356, Gm24677, Gm15654, Csgalnact1, Gatad2a, Comp,
Crtc1, Lrrc25, Arrdc2, Map1s, Prmt9, Noazfp, Rln3, Yju2b, Gcdh, Cbln1, Adcy7, Gm45497, Tox3, Gm45665, Rpgrip1l, Fto, Gm45289, ENSMUSG00000090778, ENSMUSG00000110216, Gm36670, Irx6, Kifc3, Cfap20, Setd6, Mir7073,
Sap18b, Cmtm3, Dync1li2, ENSMUSG00000110630, Phaf1, Nol3, Slc9a5, Zdhhc1, ENSMUSG00000110686, Tsnaxip1, Ranbp10, Pla2g15, Slc7a6, Slc7a6os, Prmt7, Chtf8, Rpl10-ps2, Cyb5b, Nfat5, Hp, Gm17344, Gm16349, Marveld3, Il34, Fcsk,
Ddx19b, Plcg2, Hsbp1, Dnaaf1, Hsdl1, 6430548M08Rik, ENSMUSG00000104484, Gm37609, Klhdc4, ENSMUSG00000077421, ENSMUSG00000065915, ENSMUSG00000095723, Gnpat, Sipa1l2, ENSMUSG00000075864, Gm10718, Or2n2-ps1, Msantd4, Dcun1d5, Mmp1b, Cntn5, Mre11a, Ankrd49, Smco4, Fat3,
Olfm2, Icam5, Mir1900, Gm47079, Gm48902, Gm18820, Gm47536, Kcnj1, Gm32171, Kirrel3, Tmem218, Or8b101, Or8b49, Or4d5, Gm48736, C2cd2l, ENSMUSG00000088028, Gm47232, Cd3e, Gm48720, Mpzl2, A830035O19Rik, Gm22659, Nxpe4, Nxpe2,
Gm5617, Rbm7, Hoatz, Mir34b, Btg4, Zc3h12c, Fbxo22, Etfa, Scaper, Pstpip1, ENSMUSG00000076281, Gm29322, Gm37842, Gm36940, ENSMUSG00000074284, Fam219b, ENSMUSG00000097445, Mpi, Scamp2, Edc3, Tbc1d21, 1700072B07Rik, Gm47271, Uaca, Snapc5,
Herc1, Gm28379, Fbxl22, Rora, Ccnb2, Rnf111, ENSMUSG00000094366, Gm10642, Gm37710, Sack1b, Cdc50a, Lca5, Gm28625, Gm37484, Zic1, Zic4, ENSMUSG00000065346, Rnf7, Pxylp1, Nmnat3, ENSMUSG00000051074, Prr23a2, Prr23a3, ENSMUSG00000103857, Gm28087,
ENSMUSG00000099491, Topbp1, Dusp7, Abhd14a, Gm23856, Gmppb, Amigo3, 4930447F24Rik, Rhoa, Tcta, Qars1, Mir7089, ENSMUSG00000091102, Gm42470, ENSMUSG00000097821, Acvr2b, Gm47064, Gm18101, Mir7090, ENSMUSG00000092042, Ccdc13, ENSMUSG00000111605, Gm47128, Zfp105, Ccr2,
Psmb6-ps, ENSMUSG00000083419, Usp9x, Ddx3x, Ndufb11, Rbm10, Araf, Elk1, Slc25a43, Rpl39, Gm14565, Gm4987, Rab33a, Enox2, Htatsf1, ENSMUSG00000031182, Mir105, Slc10a3, Rab39b, Gm25421, Tmem47, Gm5941, Spin4, Eda, Gm24061,
Nlgn3, Gm25828, Gm19200, Gm14848, P2ry10b, Timm8a1, Gla, Hnrnph2, Bex2, Tceal9, H2bw2, Pwwp3b, Radx, Tbc1d8b, Gm15131, ENSMUSG00000083379, Shroom2, ENSMUSG00000109128, Prdx4, Yy2, Gm15203, Gm15201, Rbbp7, Gm23901, Rpl7a-ps11,
Prps2, Arhgap6, Uty, Rgs20, ENSMUSG00000102706, Gm38024, Gm36964, Cpa6, Prex2, Gm38069, Xkr9, Rdh10, Stau2, Mcm3, Paqr8, Tram2, Gm5696, Gm28239, Rims1, Gm28822, Smap1, Gm25294, Gm37602, ENSMUSG00000103004, ENSMUSG00000100310,
Dnaaf6rt, ENSMUSG00000086727, Gm37792, Gm38173, Bend6, ENSMUSG00000100280, Amer3, ENSMUSG00000045815, Fam168b, Gm38049, Gm37335, Ankrd39, ENSMUSG00000103603, Cnga3, Rev1, Tbc1d8, Il1rl1, ENSMUSG00000102676, ENSMUSG00000103106, Mrps9, ENSMUSG00000041878, Tgfbrap1, Gm37536, ENSMUSG00000100764, Gm26352,
Tpp2, Gm28906, Dnah7c, Gm37196, ENSMUSG00000092906, ENSMUSG00000101702, Gls, Gm28178, Gm16107, Gm37863, Gm24251, Gm34066, ENSMUSG00000089245, Gm38056, ENSMUSG00000104310, 1700066M21Rik, 4930558J18Rik, Aox3, Orc2, Gm15834, Gm19125, Nbeal1, Gm29332, Icos, Gm37039,
ENSMUSG00000080785, Gm37205, Gm38278, Gm38075, ENSMUSG00000093228, Mettl21a, Rpl31-ps24, Pikfyve, Gm24729, Gm15789, ENSMUSG00000103706, Lancl1, Kif22-ps, Gm29113, Gm29112, Gm28580, ENSMUSG00000099707, Gm28818, Igfbp2, Teshl, Gm29358, Rnf25, Stk36, Cnppd1, ENSMUSG00000099204,
Gm15181, ENSMUSG00000099996, ENSMUSG00000089326, Pax3, Rnf228, Gm29187, Scg2, Ap1s3, Gm37902, Cul3, Gm38062, ENSMUSG00000065055, Gm18304, Slc16a14, ENSMUSG00000101751, G530012D18Rik, Spata3, Snora75, Gm37152, Nppc, Gm37447, Gm26187, Efhd1os, Ugt1a9, Drc11,
4930434B07Rik, Gm29099, Cops9, Otos, Gm29482, Gpc1, Dusp28, Fam174a, ENSMUSG00000103973, Gm9499, Gm20281, Gm36969, Mir3473f, Gm28882, Sctr, ENSMUSG00000101791, Gm18875, Dpp10, Lypd1, Tmem163, Rab3gap1, Lct, Gm38330, ENSMUSG00000086825, Pfkfb2,
Gm29427, Pigr, Il19, Slc41a1, Gm38067, Elk4, Nuak2, Dstyk, Tmem81, Lrrn2, ENSMUSG00000116158, Gm23939, Chit1, Adora1, Syt2, Platr23, Rnu7-ps3, Gm37057, ENSMUSG00000102738, Gm26936, Gm37470, ENSMUSG00000104812, Tpr, Odr4, Hmcn1,
Ivns1abp, ENSMUSG00000100954, ENSMUSG00000084557, Gm15479, Lamc2, Gm29529, Xpr1, Acbd6, Qsox1, Abl2, ENSMUSG00000103325, Gm37088, Gm37328, Gm38329, Gm38060, Rc3h1, Snord78, Dnm3, Gm36945, Gm37403, Rcsd1, Gm16565, Nuf2, Gm36980, Gm15852,
Uap1, Olfml2b, Mpz, Sdhc, Adamts4, F11r, Ncstn, Copa, Gm37756, ENSMUSG00000092085, Cfap45, 4933439K11Rik, Dusp23, Or10j5, Aim2, Ifi209, Or10aa3, Chml, Gm38101, Desi2, Kif26b, Sccpdh, Lefty2, Pycr2, Lefty1,
Wdr26, Gm8146, Gm5533, Gm37258, Vmn1r1, Degs1, Gm37069, Gm37516, Gm37662, Rps6kc1, Batf3, Garin4, D730003I15Rik, Gm2272, ENSMUSG00000097416, ENSMUSG00000099208, Zc3h12d, Gm30906, Gm48743, Rab32, Grm1, ENSMUSG00000089023, ENSMUSG00000096790, Gm48854, Vta1,
C330004P14Rik, Perp, Pex7, Mir6413, ENSMUSG00000110967, Gm33728, ENSMUSG00000112397, Vnn3, Taar7e, Moxd1, Gm15271, Enpp1, ENSMUSG00000111970, Gm36908, Tmem200a, Gm18507, 9330159F19Rik, Hey2, Tpd52l1, Trdn, Rwdd1, Tspyl4, Gm18252, Gm47048, Ccn6,
Gm48839, Slc60a2a, Gpr6, Gm18986, Armc2, 1700016J18Rik, 4933404K13Rik, ENSMUSG00000075162, ENSMUSG00000098409, Gpx4-ps2, ENSMUSG00000112843, Rps19-ps10, ENSMUSG00000088322, Pln, Cep85l, Gm47641, Gm46190, ENSMUSG00000112825, ENSMUSG00000112327, ENSMUSG00000093552, LOC100504180, Mcu, ENSMUSG00000094824, Unc5b, Mir466j,
ENSMUSG00000093573, D830039M14Rik, ENSMUSG00000112710, Aifm2, Fam241b, Ddx21, Gm47257, Gm7530, Gm28881, Gm47895, Gm47531, Gm47574, Zfp365, Rtkn2, A930033H14Rik, Slc16a9, Rsph14, Ggt1, Mir678, Ftcd, Col18a1, Pofut2, Gm10941, Adarb1, Krtap10-27,
Aire, Trappc10, ENSMUSG00000055704, Tektl1, Plpp2, Rnf126, E130317F20Rik, Mir6910, Plppr3, Kiss1r, R3hdm4, Polr2e, Midn, Pcsk4, Reep6, Rexo1, Lmnb2, Gm16105, Celf5, Ncln, Gna15, Tle6, Gm1553, Gm47073, Aldh1l2,
Platr7, Gm25657, Fbxo7, ENSMUSG00000097692, 4930486F22Rik, Syn3, Gm47124, Cdk17, ENSMUSG00000111349, Gm18391, Gm49167, Cep83, Cep83os, Gm48880, Gm47708, Eea1, Gm33981, Kera, Gm10754, Gm34297, Atp2b1, Gm34574, Cep290, Tmtc3, Rassf9,
Gm47227, Ccdc59, Mettl25, Myf6, Pawr, Brcc3dc, ENSMUSG00000088554, Csrp2, Gm47864, Gm47492, Gm8942, Kcnmb4, Kcnmb4os2, Frs2, 4930423D24Rik, ENSMUSG00000112081, Slc35e3, Gm47899, Hmga2, Gm15910, Rxylt1, Sros1, Mettl1, Pip4k2c, Dctn2,
Inhbc, Rdh1, Rdh16f1, Gls2, Pa2g4, Mir6917, Or10p22, Or6c206, Or6c1b, Or6c3, Or6c6c, Or6c214, Or10i1-ps1, Vmn2r86, Gm18755, ENSMUSG00000112195, Sec14l4, Castor1, Nf2, Ddx56, Snora9, Snhg15, Gm11977, Gm11982, ENSMUSG00000084045,
1700042O10Rik, ENSMUSG00000084055, Gm37439, Rpsa-ps3, Tmem17, Sanbr, Gm12062, ENSMUSG00000084588, Ppp4r3b, Mtif2, Gm12092, Gm12094, Gm8098, Asb3, Erlec1, Gm38061, Gm12108, ENSMUSG00000085090, Slit3, Fbll1, Slu7, Ttc1, Gm12162, Sft2d1rt, Timd4,
Or2y1e, Cnot6, Mapk9, Gm12660, Or1ad6, Zfp354a, Msantd5, Platr20, Rmnd5b, Sar1b, ENSMUSG00000108218, Shroom1, Gm74490, Il3, 2010001A14Rik, Or2t29, Gm12258, ENSMUSG00000088950, Rai1, ENSMUSG00000080912, B9d1, ENSMUSG00000060808, Snord49b, 2410006H16Rik, Snord49a,
Gm10428, Dnah9, Gm12296, Pirt, 9130213A22Rik, Gm23194, Ybx2, Mir497b, Mir497, Rnasek, Alox12e, Gm12314, Gm12319, Rabep1, Rpl23a-ps2, ENSMUSG00000084139, C1qbp, 9230020A06Rik, Wscd1, Or1e35, Ovca2, Rtn4rl1, Rpa1, Smyd4, Tlcd2,
Pitpna, ENSMUSG00000080701, Cpd, Coro6, Ankrd13b, Trp53i13, Cryba1, ENSMUSG00000064540, Snord4a, Proca1, Spag5, Unc119, Rab11fip4os2, ENSMUSG00000084969, Myo1d, Asic2, ENSMUSG00000109297, ENSMUSG00000065201, Lig3, Gm11423, Rffl, Slfn5os, Slfn10, Slfn2, ENSMUSG00000081342,
Ggnbp2, Med13, Rad51c, ENSMUSG00000085972, Mks1, Gm15893, ENSMUSG00000093113, Ca10, ENSMUSG00000081586, Pdk2, Ube2z, Calcoco2, Ttll6, Hoxb3, Prr15l, Osbpl7, Gm11574, Gm11573, Tbkbp1, Mir6927, Cacnb1, Gm11629, Gm11632, Fbxl20, Neurod2,
Grb7, Ikzf3, Gm23451, Krt23, Krtap3-3, Krtap4-25, Krt16, P3h4, Klhl11, Hspb9, ENSMUSG00000089049, Stat5a, Coasy, Dhx8, Cfap97d1, Cd300lg, Slc25a39, ENSMUSG00000092641, Gpatch8, 2410004I01Rik, ENSMUSG00000085733, Mapt, Cdc27, Myl4, ENSMUSG00000082706,
Limd2, Ftsj3, Psmc5, Prkar1a, Abca6, ENSMUSG00000085985, ENSMUSG00000085324, 1700092K14Rik, 4932435O22Rik, Cd300ld, Mrpl58, Gga3, Mrps7, Gm11704, Caskin2, Acox1, Ten1, Evpl, Galr2, Aanat, Cygb, Srsf2, Gm16045, Gm11732, Gm11724,
Afmid, Tk1, Gm11737, Gm11749, Sgsh, Slc26a11, ENSMUSG00000085501, 0610009L18Rik, Faap100, Alyref, Anapc11, Npb, Cbr2, Fasn, Sectm1a, ENSMUSG00000081835, Ogfod3, Hexd, Fn3krp, Metrnl, ENSMUSG00000082831, Gm26520, Gm48511, Dnmt3a, ENSMUSG00000075833,
Sf3b6, Atad2b, Ldah, ENSMUSG00000112694, Laptm4a, 1700022H16Rik, ENSMUSG00000066632, 9530020I12Rik, Rad51ap2, Gm47833, ENSMUSG00000066629, ENSMUSG00000113285, Gm48584, Ntsr2, Cimip5, Gm49330, Gm9229, Gm49379, Gm49929, 1700030C10Rik, Gm19196, Mboat2, 2900060N12Rik, Cmpk2, ENSMUSG00000113616,
Sntg2, Fam110c, Slc26a4, Gpr22, Gm47937, Twist1, Gm48264, Sostdc1, ENSMUSG00000114135, Gm34809, Dock4, Zfp277, Gm47020, Gm48522, ENSMUSG00000088966, Coch, Hectd1, Gm10465, Srp54a, Insm2, ENSMUSG00000065244, Clec14a, Trappc6b, Gm18871, Gm48328,
ENSMUSG00000113531, Gm48059, Gm47490, 9330151L19Rik, Gm49383, ENSMUSG00000052673, 5830428M24Rik, Gm24449, Dmac2l, Trim9, Gm7986, Gm38170, Gm48653, Hif1a, Gm47690, Akap5, Rab15, Plek2, Pigh, Rdh11, Rdh12, Dcaf5, ENSMUSG00000112606, Gm3695, Acot4,
ENSMUSG00000113475, Fam161b, Coq6, Ift43, ENSMUSG00000091942, Tmed8, Noxred1, Slirp, ENSMUSG00000079036, ENSMUSG00000080680, Gm23195, Gm10433, Ttc7b, Rps6ka5, Gm25801, Gpr68, ENSMUSG00000113134, Rin3, Chga, Gm45777, Ddx24, Serpina3f, Gm28875, Tunar, ENSMUSG00000113535,
Bdkrb2, Gm16085, ENSMUSG00000097847, Degs2, ENSMUSG00000112981, Wars1, ENSMUSG00000088294, Gm34667, ENSMUSG00000098618, Zfp839, Ankrd9, 6030440G07Rik, ENSMUSG00000097081, Tnfaip2, Klc1, Atp5mj, ENSMUSG00000103898, Ighd3-2, Ighd3-1, Ighd5-1, Zfp386, Gm25112, ENSMUSG00000065348, Abcb5, ENSMUSG00000110055,
Akr1e1, ENSMUSG00000094772, ENSMUSG00000080562, Gm47507, Gm46401, ENSMUSG00000114097, Wdr37, Gm48374, Gtpbp4, Ryr2, Edaradd, Gm48456, Hecw1, Gm30893, A530046M15Rik, Rala, ENSMUSG00000113528, Vps41, Or2p2, Or2ad1, Zkscan4, Or2w6, Vmn1r198, Vmn1r-ps104, Vmn1r223,
Slc17a1, Nrsn1, Prl2a1, Gm11367, Gmds, ENSMUSG00000113965, ENSMUSG00000085770, Wrnip1, Gm47157, ENSMUSG00000114329, Dsp, Gm47348, Gm23972, Gm35160, Gm48192, Gm48510, ENSMUSG00000085759, Gm33195, Gm27007, ENSMUSG00000113987, Gm34991, Stmnd1, E030046B03Rik, Gm5790, Phf2,
ENSMUSG00000086889, Fam120a, Fgd3, Gm25394, Fbxw17, LOC139441153, Secisbp2, Diras2, Gm48336, Simc1, Sncb, Tspan17, Fgfr4, Rab24, Pdlim7, Ddx46, Pitx1, Gm28760, Smad5, ENSMUSG00000098614, ENSMUSG00000098732, Trpc7, Gm34354, ENSMUSG00000114526, Golm1
